Organism: Homo sapiens
Source: DisGeNET, all sources
Class: Finding

Score 0.1 to 0.3 (7):
- CASR (calcium sensing receptor)
- CFTR (CF transmembrane conductance regulator)
- CPA1 (carboxypeptidase A1)
- PRSS1 (serine protease 1)
- PRSS2 (serine protease 2)
- SPINK1 (serine peptidase inhibitor Kazal type 1)
- CTRC (chymotrypsin C)

Disease: Pancreatic calcification
UMLS: C1842406
